TCONS_00034812
Homo sapiens, LncTarD

Positively regulated targets (1):
- MIR21 (microRNA 21): Atherosclerosis, DNA methylation, cell proliferation(+); PMID 34277805
